Organism: Homo sapiens
Source: Harmonizome dataset GeneSigDB Published Gene Signatures
Set type: PubMedID
Association: gene-PubMedID associations by PubMedID of publication reporting gene signature
Measurement: association by data aggregation

Genes (51):
GSTA2 GRAMD1C TNFSF14 SSX2IP MMP19 IFIT1 ALOX12 HBG2 CNN2 UBE2O SPTA1 CASP4 RPGRIP1 C1orf210 TMEM140 SERPINI1 TSPAN2 PLP1 LIFR PRRT4 NACC2 GVINP1 MRTFA TMCC2 GSTA5
TUBB3 CD28 SH3BGRL2 GATA1 GBP2 P2RY12 GBP3 RELN F10 ENDOD1 SLAMF1 GSTT1 CEACAM1 RASGRP2 HSD3B1 HJV NPY CLEC4G MYL9 ADRA2A ACKR1 SNCA MEST TENT5C ELAVL2
SARDH

Gene set: 15860665-Table1
Study: PMID:15860665
Link: http://genesigdb.org/genesigdb/signaturedetail.jsp?signatureId=15860665-Table1
